SRIF-28
Homo sapiens, DGIdb

Targets (6):
- MRGPRX2 (MAS related GPR family member X2): agonist; GuideToPharmacology
- SSTR1 (somatostatin receptor 1): agonist; DTC, GuideToPharmacology
- SSTR2 (somatostatin receptor 2): agonist; DTC, GuideToPharmacology
- SSTR3 (somatostatin receptor 3): agonist; GuideToPharmacology
- SSTR4 (somatostatin receptor 4): agonist; GuideToPharmacology
- SSTR5 (somatostatin receptor 5): agonist; GuideToPharmacology
